Organism: Homo sapiens
Source: Enrichr library Epigenomics Roadmap HM ChIP-seq
Set type: genes marked by a histone modification in a cell type, from ChIP-seq
Resource: http://www.roadmapepigenomics.org/

Genes (1579):
PTCHD3, WTIP, BSN, PIK3CD, TLX2, NECAB1, GZMB, HBZ, CHDH, GRB10, KIRREL2, NYAP2, TMEM171, MSANTD3-TMEFF1, VPS37D, GSC2, MEGF6, PRSS33, FN1, PNPLA5, LILRA2, KCNQ4, PDGFD, DKK1, ANPEP,
ARVCF, HAPLN1, FAM20A, MRGPRE, PCDHGB1, SEMA6D, BEGAIN, CHRNA4, COL12A1, CDH4, ITGA4, PDLIM3, CSMD1, IFITM5, PPARG, TBL1Y, SPECC1, FSD1, SORBS3, KCNQ5, OCA2, DMGDH, KRTAP9-6, RAI2, MKLN1,
GDF11, TPST1, BOK, FBLL1, CDH11, QRFPR, ELOVL7, STARD6, SVEP1, GFRA3, DPY19L2P2, SLC5A7, PATE1, SYNDIG1, IL38, PCDHGC3, RASEF, GJB6, PRKG1, SNAI2, CNTNAP2, NEUROD1, CDCP1, TLL1, DCLK1,
GPR62, HCRTR1, DOC2B, CACNA1A, BNIP3, NMS, GZMH, THSD7A, RASD1, TMEM59L, UCN, SFRP4, ATF7IP2, IFNA1, ENDOV, ACSS3, EPB42, FGA, MIXL1, OPCML, FZD4, PYGL, SLC36A2, NMUR1, SLIT2,
CGNL1, MICAL3, SCAMP5, KRTAP12-2, NAALAD2, SOWAHC, CPNE4, PLAC9, KRTDAP, VASH2, DPF3, CLEC14A, FZD6, KRTAP16-1, PHGDH, CLCA1, RASGEF1C, CLDN5, GABRG3, THBS2, RAPH1, OR2AG1, FAM174B, LMOD1, ONECUT2,
DYRK3, PKIA, N4BP3, PCDH17, TNP2, LGMN, TAGAP, FGF10, UST, ADAMTSL1, PTPRU, THPO, CHST5, RAI14, FHL3, LIF, CD209, SNTB1, COBL, PCDH19, LRRC18, PCDH7, ST6GALNAC2, CMA1, MGAT3,
CLVS2, PTGFR, TBL1X, ZDHHC11, MAPRE2, GABRA4, GPM6B, MARCO, SDC3, IL20RA, CCR2, SLC10A4, MAT1A, NTN3, MCOLN3, RALYL, GREB1, ADAMTS5, DTNA, GPHB5, HMCN1, DIO3, CITED1, ELMO1, KRTAP10-4,
RGS4, FRG2B, SEC14L4, SPINK2, PLEKHB1, TMEM114, CDH2, ANKS1B, ASAP3, IL10RA, TMEM74, KRTAP10-6, SYNPO2, BARHL1, FHDC1, CCL18, RHBDF1, ASXL3, FMNL1, CALCR, HLA-DQA2, TSPAN12, EML2, CRIP3, TFAP2E,
MYBL2, BMP3, MPP2, RAB11FIP4, B3GAT2, PTPRS, ARHGEF26, CSH1, ROPN1B, ITGB4, ROPN1, SLC22A16, ST8SIA4, PRKCH, PPP1R42, LIN7A, CRMP1, SH3RF3, GALP, OR2B11, BMPER, FGF4, MIR193B, ITPR1, GH1,
CPNE6, DLX6-AS1, FGG, DOCK2, COMP, SNX22, SP7, TMCO5B, CLCNKA, DGKK, FOXA1, HTR1A, LCE1B, PLXND1, CTNNA3, PRG2, PAWR, DEFA5, PAQR9, SLC2A4, MAST1, ARHGAP24, ASGR2, BEST2, PRSS36,
BASP1, ISM2, LRRTM4, FOXB2, TNFRSF8, CTNNA2, KRTAP9-3, ASB14, CAV2, FEZ1, TMEFF1, EPHA6, CLCNKB, LILRA6, KCNK16, KCNIP3, CLU, PTH, TLL2, DLEU7, NEUROG1, SERTM1, SCIN, LYSMD2, GDPD5,
PTGS2, NKAIN1, GALNT14, GCKR, CLDN11, IGLL1, TPBG, UNC5D, CHRM2, KCNH2, LARP6, CACNG5, NOS1, MATN2, CCDC169-SOHLH2, RD3, FBXO40, ATP12A, PIK3R5, LAMA1, FERD3L, PDLIM4, BRSK1, TUBB2B, GPR101,
TBXA2R, HUNK, CPNE5, GPRC5C, DRD2, CLIC4, SCGB1C1, KCNC3, CD33, SHISA3, ADAMTS3, GRIN2D, CYP26A1, TUBA4A, GABRQ, RNF212, PCDHAC1, HSD3B2, PSAT1, SCN8A, SOHLH2, SNAI3, CGA, GRM7, NOTO,
ICAM1, CRYBB2, QPCT, GADL1, AQP5, FER1L6, DYSF, CST6, FBLN5, NODAL, FRG2, DCC, OXR1, COL9A3, TRIM9, CXXC4, ACVR2A, SLC15A1, KLHL35, RSPH4A, TMEM54, CYP2F1, GRIN1, NRK, LINGO1,
CEND1, OSBP2, MATK, FAM169A, NKAIN4, FRG2C, SLC6A20, EFNA5, TGFB2, SLC5A5, TSPAN33, HRH3, REM1, IL36R, DOK7, MCOLN2, LRRN4, KRTAP4-11, IQGAP3, OR1A1, DENND5A, FEZF2, RBM11, GRM4, ANO3,
CXCL14, ANKRD55, RIMKLA, EDNRA, SLC26A8, ATP13A4, SPATC1, PDZD4, LHFPL4, KIF19, AASS, ALOX5, CYP2S1, OR2AT4, CYP2F2P, CA7, GPR6, CYP1B1, ADAMTS1, LAMA2, TCEAL5, NPY, ATP1B2, NFE2, FZD8,
KRTAP2-1, NANOS2, GINS2, PCDHGA1, KCNT2, GPR149, LMO1, LOXL2, C2CD4C, TFAP2D, PLIN5, COL13A1, HDC, CADPS, KCNK1, MRGPRF, PLK5, OR7A2P, CSHL1, IGFL3, HES3, PTGDR, CAP2, NMU, IL1A,
ST8SIA1, CPNE2, OR1I1, TUBA8, TMEM278, LAMA3, NEUROD4, ADAMTS20, RASL10A, PKP2, MT1X, PRICKLE1, MYH14, ADCY4, PCDHAC2, IFNA2, FOXP2, GRIP1, TSGA13, NKX1-2, CER1, CHRNE, OR2W1, OR1N2, TMEM130,
RASAL1, IRF8, DNM3, ANXA6, MAP7D2, RAB27B, SEMA3E, DOK6, CASKIN1, GPR158, RPS6KA2, DAGLA, SRY, CSGALNACT1, NES, GREM2, ADRA1D, OR52L2P, FBXO27, LRRC2, PLCD4, GHR, PCDHGC5, LRIT2, SEZ6L2,
MCTP1, SIDT1, MOCOS, MMP28, ICAM5, TMEM200B, GLI1, NPHP4, STOX2, MPP3, NRG3, PCSK9, FAM181A, CMTM3, RAB31, C1QB, DMBT1, ATOH7, ELFN1, MYOCD, RARRES2, CTSF, SCGB1C2, SLC7A14, NPL,
AIF1L, GPR27, FSTL5, FBN1, KLF4, ORM2, CNTN1, MAGI2, AHNAK2, USP43, CKB, NPW, HNF1B, STMN2, NLGN1, OR51F2, CD1D, CMKLR1, EGFLAM, MRGPRX3, MUC5B, TECTB, JAM2, RARG, MYO1E,
MRGPRX2, IGFL2, KCNC2, S1PR5, SLC24A4, WLS, SEMA3A, PLEKHG6, KCNMB4, MOCS1, AFAP1L1, PKN1, ZNF853, RTN2, EBF4, GNA14, FOLR3, IFNA14, RGS22, WFDC8, LGI3, POU4F3, LILRB5, FAM110C, CPA3,
DPP10, SGPP2, SLC29A4, PPP3CC, FETUB, TTC29, PITPNM3, IL36B, ACSM4, VGLL3, WDR17, SCARA3, FHAD1, GNA15, IL17RB, ETV1, FGF13, SLC5A8, CSDC2, XYLT1, IFNA16, CRISPLD1, PAPOLB, LILRA3, P2RY6,
RAB39A, PPL, SIGLEC6, CYP2G1P, PAPLN, KRTAP2-3, RIMS1, PROZ, IFNA6, CALY, GLP2R, SYNGR3, PTPRN2, GRM3, IZUMO1, IFNA7, MAL, BARX2, NACAD, ENO2, FXYD1, CEP112, TMEM26, LINGO3, KRTAP10-1,
EPN3, FAM184B, GRIK2, SLC6A3, PARM1, C1QL3, PROM1, AK4P3, TF, MB21D2, MDGA2, CTHRC1, MALL, GPC5, MRGPRX4, SYT1, PRDM6, BHLHE41, CDCA7, CHGA, MRC2, ID1, SACS, TMEM196, ITGA8,
CHRDL2, SERPINB12, PIP5K1B, TTYH1, SALL2, STYK1, FREM2, SNAP91, GPR150, ZEB1-AS1, GYS2, UGT3A1, C1QTNF4, ZNF385B, GNG11, KRTAP5-2, GATA6, DAPL1, GABRD, NRIP3, TTC9, HCN1, PODN, KCNQ3, ARC,
TIAM1, NPNT, ABCB4, FOLR2, GJC1, SLC16A9, ADRA2B, TRIM58, TEKT2, LAMC1, CCL3, SSTR1, RXRG, RASGRP4, ARL10, MAFB, TMOD2, FGFBP1, ACE, SKOR1, NSUN7, FEZF1, RNF207, CYBRD1, DEFB119,
MND1, ANKDD1A, PABPC3, CHRNA5, TREML1, SHISA8, KRTAP9-9, CLIP4, LRRC8E, MUC20, CYP27A1, NPFFR2, EMID1, PAH, LILRA1, DTX3, UNC5B, NPFFR1, KAZN, IGLL5, KISS1, GALNT13, RCAN2, XKR4, HK2,
VWA5B2, KIF26A, SOX13, NPHS1, CCDC68, ANK2, CYP7B1, DEFB126, KHDRBS2, EDIL3, MTUS1, PTGS1, HSPA12A, TRIM72, BPIFB3, LILRB2, NCCRP1, CCDC136, GATM, DOCK10, SHC3, MGP, TRPC5, THRB, S100B,
ZNF648, ENOX1, SLC47A1, LILRA4, AMOTL2, OPRM1, TUBB4A, SORCS3, GIPC3, GNG7, SERP2, SLCO2A1, NLGN2, AJAP1, TBX5, DENND1C, NMNAT2, FOXC1, ELAVL3, LHX5, ZDHHC11B, KCNJ4, DLG5, GRHL2, FAT4,
NALCN, HAS3, PABPC1, MYO10, RASSF2, NOTCH3, RADIL, CBS, SLC16A11, ADAMTS15, FBLN1, CFTR, TTC34, KCTD12, ARPP21, ATP8B2, FZD3, OTOP1, LRFN5, IFNA8, GPR179, NEGR1, AHCY, MMD2, SFMBT2,
FBXO41, FGF23, CTTN, OLFML2A, SLAMF9, CHST11, IFNA4, SRRM4, KIF7, GPRC5A, ADARB2, ADORA2B, TMEM132D, PDE4B, ERC2, SLC2A14, BNC2, HEYL, NMBR, PCGF2, SPTBN4, BCAT1, ARHGAP44, CDX4, EIF4E3,
AMN, MTNR1B, COL15A1, EFNA3, CLDN3, BOC, DACH1, CDH1, RND3, GMNC, EVC, COL6A5, OR4D10, TRPV4, CACHD1, C1R, MIAT, SEMA4A, SNX25, ADAMTS16, DZIP1L, KRTAP9-8, CXCL2, PLCB4, BHLHE22,
SPOCK3, MOXD1, SLC7A2, PPIC, MT2A, ELN, OR51S1, SNTG1, DMRTA1, TMEM98, ZNF462, ANKK1, CCDC27, SH3PXD2A, SFRP5, GHSR, CLEC5A, GFPT2, CCBE1, PDZRN4, SLC4A8, EPB41L3, KCNH4, NOS1AP, OLIG3,
SULF1, MFAP5, PTGER2, KRTAP12-3, AEBP1, RFTN1, MIR34B, SBF2, FXYD5, AMIGO2, AKAP12, RTP2, PCSK1, KRTAP10-11, TMPRSS12, CPLX3, SYNE1, CYGB, SEMA3F, ADAP2, MPPED2, GLUL, RAC2, TIMP4, PRKD1,
CLDN7, KRTAP10-9, SOX5, PHF21B, PALM3, KCNIP4, DEGS2, NXPH3, CD22, CDH13, A4GALT, SYT10, CCKAR, VEGFC, ASPG, STK33, TAAR9, DSG2, MYO5C, RTBDN, CCDC78, IL22RA1, SHROOM3, TESC, PCDH10,
GJA8, MYOZ3, CYTH4, NIPAL4, ENPEP, NHSL2, COL24A1, ZEB2, FAM47E, IL17A, OR2A5, AIRE, FAM131C, ROR1, TLE1, MAP3K15, TBC1D30, TEAD4, IL6, SOSTDC1, HAMP, RNF39, OR9A2, IGFBP6, FAM135B,
KCNIP1, LRRK2, XKR5, SEC31B, KDR, RNF150, IGFBP3, LCE1E, CRLF1, ATP2C2, ADAM8, GPR88, KCNA4, PEX5L, ADAM22, TREML2, NAV1, ST3GAL1, ADAMTSL3, PM20D1, RUNDC3A, PNOC, PCDHGB4, KRTAP10-5, ZNF804B,
KCNAB2, IL12RB2, ADAMTS14, CSPG4, SHISA6, EFNA1, KRTAP9-4, FRMD3, CNTN5, MIR130A, PDGFRB, NPTX2, PRSS23, TNFRSF13C, SGK1, CCL3L3, KRTAP9-7, TRPC4, TCFL5, GLS2, GPSM1, SH3BP4, KCNH7, FAM178B, ACTC1,
TUBA1A, IRX3, SLC7A10, SLCO5A1, SSTR3, PCDHGC4, AJUBA, PRRX2, EPHA7, CYTH3, CHST6, CYP4F22, BAIAP3, PRKCB, APCDD1, TMCO5A, ANO2, SMARCD3, ISL1, OLFM3, PNMT, PLEKHA7, SAXO4, SLC38A8, KRTAP9-2,
KLF14, TMEM63C, GREB1L, FAM171B, PLCB1, TSPAN11, LSR, GAS7, ANO4, CELSR1, DCHS1, RBFOX1, SLC6A7, SNAI1, SLC43A3, CNTN4, ST3GAL5, FBLIM1, PREX2, EGFL6, FZD10, KCNMA1, MIR190B, RNF182, RASSF10,
EVC2, PENK, ABCC3, LRGUK, MAL2, FIGN, STEAP2, STEAP1, RAB3IL1, PDIA2, LRRC25, WDR86, UPB1, HSD3B1, SH3PXD2B, NRP2, ERBB4, DSC3, MIR125B1, EPHX3, VASH1, ZDHHC22, RUNDC3B, F13A1, MMP24,
PRSS50, LGSN, COL5A1, TEKT3, KCNK9, ALOXE3, SLC34A3, PCDHGA5, VSNL1, CCDC169, SLC7A4, RGMB, SPON1, HOXA1, KIF26B, NCALD, TRPV3, MYLK, BDNF, VSTM4, RANBP17, RASSF5, GRHL3, CHRNB1, TMEM121,
KRTAP10-2, ANK1, FAM13C, ASPHD1, SGCZ, SV2A, NXPH1, KIAA1614, DOK1, DNAH8, KRTAP5-10, MYL2, IL17RD, CSF2RB, FYN, BSND, GUCY1B2, EPHA5, PKDCC, IL22, WFDC5, IL1RAPL2, NRP1, RNF220, HPSE,
ACHE, NKX6-2, SLC12A5, PTCHD1, CAMSAP3, GRIA1, CD300A, SOX18, TMEM145, TMC5, MYCN, ACOT12, HAP1, OR52L1, VWC2, CNTNAP5, SERPING1, INSM1, FOXB1, GRM1, MITF, TNFRSF9, CD207, CHST2, CCL3L1,
CSH2, TLX3, RELN, ZFYVE28, MDFI, MAP2, MFAP2, DOC2GP, OSBPL6, KCNK3, SLC27A2, F5, CHST9, ABTB2, OLFM2, SLC4A11, CXADR, NCKAP1, DAAM2, CRYAB, ERRFI1, SMOC2, CDC20B, STMN3, NOVA1,
MYF5, NIPAL1, ORM1, TRPV6, DBN1, PRKCG, BPIFB6, GLP1R, CDA, TMC2, SYNE2, HTR3B, HFM1, MMRN1, FXYD7, CPT1C, GRIA2, SLC25A27, UNC5C, LAPTM5, KCNS2, FRMD4B, YAP1, DNTT, LUZP2,
STX11, FAM89A, IRX1, PAX1, IFNA5, RECK, PNMA3, EYA1, MAK, GUCA2A, PGF, DPY19L2P1, MS4A5, MMP16, SLC30A10, PTPN21, TRIB3, IRS4, OR13J1, KCNAB1, NKX2-3, IL20, HPGD, SPHK1, MCF2L,
DACT1, HTR2A, SAA4, PLXNC1, FAM47E-STBD1, SLC6A15, GP5, ZNF804A, SGCA, ST6GALNAC5, GLIPR2, SLC5A4, MXRA8, CYP39A1, CCDC60, KRTAP10-10, RTN4R, STEAP1B, ARSJ, LCE1C, SLAIN1, ZNF704, PCDHGA2, FNBP1, ACTL9,
CACNA1D, ZEB1, CNFN, KRTAP10-12, PAQR5, POU3F1, E2F7, LGR5, CTSG, FGD3, SORCS1, ARHGAP22, NINJ2, RFX2, PFN3, CASQ1, ZNF365, SPRED3, KRTAP2-2, VSX2, IKZF3, OR1A2, F2R, KCTD8, ASRGL1,
METTL21C, MIR449B, SLC2A3, FFAR2, DEFB135, ABCG4, HAS1, KCNV1, PRSS1, CCDC63, F2RL1, GABRR3, CREB3L1, POMC, WWC2, PACSIN3, CPVL, AQP4, GSC, TMIE, KRTAP5-7, MFSD2B, APOE, GLDC, ADAM19,
SLC17A8, ESRRG, DAB2, KLHDC7B, GCAT, NEUROG2, FAM163A, BHMT2, PIK3R6, UBXN10, MIR206, PTH2R, NR4A3, HOTAIRM1, FREM3, IFNA10, SCUBE1, RYR1, CPLX2, PRKACB, IL11, REEP2, PRSS2, CLDN14, WNK2,
ITIH2, KCNC4, RHOB, PLEKHH2, IFNA17, WNT3A, SLC47A2, FABP12, NCAN, BPIFA2, PARD3, CRABP1, KRTAP2-4, PKD2L1, SLITRK1, QKI, RTKN, LBH, PID1, CYP26B1, FBXL7, PLOD2, OR52K2, CGREF1, PLA2R1,
SCUBE3, DPY19L2, MEOX2, UCHL1, SBSN, FAM170B, RAB11FIP3, TIMP3, HLA-DQA1, TMEFF2, KCNJ11, NRXN3, B3GNT3, RGS6, ENAH, MAST3, RGS7BP, PLA2G3, GLIS2, LEMD1, EHD2, GNB4, RAPGEF5, ASPDH, RCSD1,
NPTXR, COL22A1, DNASE1L2, NTF3, ADCY8, KRTAP10-8, TAS2R60, LOX, FSIP2, NCS1, HLF, SHCBP1L, PLEKHO1, PRSS3P2, RRAGD, MCAM, SLC24A3, IRX6, OVOL1, EMP2, UNC80, PLLP, ARHGAP20, GRID2, COXFA4L2,
CLDN4, FOSL1, GPRC5B, SLC35F1, PRSS3, SOX3, NOL4, ARHGEF4, DLGAP4, CD7, TANC1, KLHDC8A, MYLK4, LRRC10B, SNCA, DKKL1, SEC14L2, CNKSR2, MIR449A, PXDN, PTGIS, GLI3, CHMP4C, OR1J1, CALB1,
STRA6, CXCL3, SCN4B, TRH, SAMD14, TSHB, GATA4, FRZB, SCML4, GLYAT, SLC16A10, ZMAT4, INPP4B, NPR3, IL17C, MAP6, OR52K1, FBXL16, COL4A6, PCDHGB6, ST6GALNAC3, CADM2, OR2AG2, TRPC6, ZNF483,
TMEM235, ETS1, KLHL29, CHRNA9, CDS1, CLVS1, STXBP5L, TREM1, GH2, DNAH10, SLC22A23, ADAMTS9, PIP, HS3ST3A1, IFNA13, LMTK1, ENPP1, LILRB1, CCR7, DEFB125, CCDC81, CDK15, TNK1, CXCL1, FOXI2,
OR5AU1, GPR25, MS4A2, GIPC2, FAM181B, LATS2, BRS3, TAS2R40, GABRA5, ADAMTS10, RGL3, PDE6B, ENO4, UPK3A, LZTS1, GRIN3B, DDAH1, POPDC1, GNAO1, RTN4RL2, ELAVL2, NTRK1, C2CD4B, COL11A1, NETO2,
NPY2R, COL19A1, KCNG3, BSPH1, CLDN1, AIFM3, GDAP1L1, BAIAP2L1, KCNB2, FNDC1, OR51D1, CACNA1E, VSTM5, IGFL4, SLC9A4, UPK2, GNAZ, GPC3, SPRY4, SARM1, SLC24A2, LTF, GRIN3A, HR, MC5R,
SULF2, CTTNBP2, STK32B, CHAD, SCRN1, MDFIC, RGS7, PHYHIPL, CCR6, GNAS-AS1, GAB3, L1TD1, CACNA2D1, CFD, MIR346, ZFPM2, DGKZ, IFNA21, MPZL2, CST5, ARHGAP6, FUT9, STAC, GABBR2, SLC6A4,
NCAM2, DYNC1I1, LHFPL3, AK4, TNFAIP2, OSMR, GPX7, GPR162, RBM46, COL4A5, CLIC3, CNN1, WFDC1, CLEC4D, CHST4, PTPRD, SYCP2L, LAMA5, CWH43, NKAPL, EGFL7, ELOVL4, KRTAP10-3, MAGI1, MAMLD1,
SCUBE2, STXBP1, CAMK2B, LRP6, ESX1, LRRC3B, ERN2, ENTPD3, RARB, SP5, NT5E, SALL4, PCDHGA11, EPAS1, RBPMS2, RBP1, AP3B2, PTX3, NRXN1, ABLIM3, ARX, UGT3A2, GLT6D1, TEAD2, SLITRK5,
IL17F, HSPB2, PTGER1, COL5A3

Set: H3K27me3 Duodenum Mucosa
